Organism: Arabidopsis thaliana
Source: Gene Ontology annotations
Aspect: biological process
Evidence codes: IBA biological aspect of ancestor; IEA electronic annotation; IGI genetic interaction; IMP mutant phenotype

Genes annotated directly (52):
- ABO1 (IKI3 family protein): acts upstream of or within, IMP PMID:20836892
- AGAL2 (alpha-galactosidase 2): acts upstream of or within, IMP PMID:16845526
- AGO1 (Stabilizer of iron transporter SufD / Polynucleotidyl transferase): acts upstream of or within, IMP PMID:9427751
- AN (NAD(P)-binding Rossmann-fold superfamily protein): acts upstream of or within, IMP PMID:8625845
- AS1 (myb-like HTH transcriptional regulator family protein): acts upstream of or within, IMP PMID:11882937
- ASL1 (ASYMMETRIC LEAVES 2-like 1): acts upstream of or within, IMP PMID:12787254
- ASL5 (Lateral organ boundaries (LOB) domain family protein): acts upstream of or within, IMP PMID:12787254
- AT1G77600 (ARM repeat superfamily protein): involved in, IMP PMID:24946828
- AT2G19730 (Ribosomal L28e protein family): involved in, IMP PMID:18305007
- AT3G09000 (proline-rich family protein): acts upstream of or within, IGI with AT1G27850, AT2G40070, AT3G09000 PMID:31601644
- AT3G49720 (uncharacterized protein): involved in, IMP PMID:27208234; IEA
- ATHB-15 (Homeobox-leucine zipper family protein / lipid-binding START domain-containing protein): acts upstream of or within, IMP PMID:11063708
- ATHB13 (Homeobox-leucine zipper protein family): acts upstream of or within, IMP PMID:11292072
- ATL5: acts upstream of or within, IMP PMID:19392710 | involved in, IMP PMID:18305007; IEA
- BIN2 (Protein kinase superfamily protein): acts upstream of or within, IMP PMID:11820813
- BLH2 (BEL1-like homeodomain 2): acts upstream of or within, IGI with BLH4 PMID:17873098
- BLH4 (BEL1-like homeodomain 4): acts upstream of or within, IGI with BLH4 PMID:17873098
- BLI (BLISTER): acts upstream of or within, IGI with CLF PMID:20647345
- BOB1 (HSP20-like chaperones superfamily protein): acts upstream of or within, IMP PMID:19571304
- BOP1 (Ankyrin repeat family protein / BTB/POZ domain-containing protein): involved in, IMP PMID:15564519
- CCD8 (carotenoid cleavage dioxygenase 8): acts upstream of or within, IMP PMID:16507088
- CGR3 (uncharacterized protein): involved in, IMP PMID:27208234; IEA
- CLF (SET domain-containing protein): acts upstream of or within, IMP PMID:11063708
- ER: acts upstream of or within, IMP PMID:16007076
- GSL05 (glucan synthase-like 5): acts upstream of or within, IMP PMID:10677553
- HB-1: acts upstream of or within, IMP PMID:8535134
- HB51 (homeobox 51): acts upstream of or within, IMP PMID:16554366
- HST: acts upstream of or within, IMP PMID:9550721
- HUB1 (histone mono-ubiquitination 1): acts upstream of or within, IMP PMID:17329565
- HUB2 (histone mono-ubiquitination 2): acts upstream of or within, IMP PMID:17329565
- ICU2 (DNA-directed DNA polymerase): acts upstream of or within, IMP PMID:11063708
- IDD14 (indeterminate(ID)-domain 14): acts upstream of or within, IGI with IDD16, SGR5 PMID:24039602
- IDD16 (indeterminate(ID)-domain 16): acts upstream of or within, IGI with IDD14, SGR5 PMID:24039602
- JAG (C2H2 and C2HC zinc fingers superfamily protein): acts upstream of or within, IMP PMID:14973282
- NAC036 (NAC domain containing protein 36): acts upstream of or within, IMP PMID:19962211
- NTM1 (NAC with transmembrane motif1): acts upstream of or within, IMP PMID:17098812 | involved in, IBA
- OLI2 (S-adenosyl-L-methionine-dependent methyltransferases superfamily protein): acts upstream of or within, IMP PMID:19392710
- PAC (pale cress protein (PAC)): acts upstream of or within, IMP PMID:7919990 | involved in, IBA
- PFS2 (Homeodomain-like superfamily protein): acts upstream of or within, IMP PMID:15659481
- ROT3 (Cytochrome P450 superfamily protein): acts upstream of or within, IMP PMID:9694802
- RPL5B (ribosomal protein L5 B): acts upstream of or within, IMP PMID:19392710 | involved in, IMP PMID:18305007; IEA
- RPN8A (RP non-ATPase subunit 8A): acts upstream of or within, IMP PMID:17028202
- RPS13A (ribosomal protein S13A): acts upstream of or within, IMP PMID:10849343
- RPT2a (regulatory particle AAA-ATPase 2A): acts upstream of or within, IMP PMID:15073153
- SFC (ARF GTPase-activating protein): acts upstream of or within, IMP PMID:10887077
- SGR5 (C2H2-like zinc finger protein): acts upstream of or within, IGI with IDD16, IDD14 PMID:24039602
- STV1 (Ribosomal protein L24e family protein): involved in, IMP PMID:18305007
- TCP5 (TEOSINTE BRANCHED 1, cycloidea and PCF transcription factor 5): acts upstream of or within, IGI with PTF1, TCP17 PMID:18805992
- TOP1ALPHA (DNA topoisomerase I alpha): acts upstream of or within, IMP PMID:9477323
- TRN1: acts upstream of or within, IMP PMID:8674420
- UBP14 (ubiquitin-specific protease 14): acts upstream of or within, IMP PMID:25711708
- VCS (Transducin/WD40 repeat-like superfamily protein): acts upstream of or within, IMP PMID:14660546

Genes annotated directly: involved in, IBA (4):
NAC067 NAC069 TCP3 TCP4

Further genes annotated to more specific terms (33):
- ABCG11 (white-brown complex-like protein)
- ABCG14 (ATP-binding cassette 14)
- ABCG9 (ABC-2 type transporter family protein)
- AT1G53190 (RING/U-box superfamily protein)
- AT2G32280 (GPI inositol-deacylase C, putative (DUF1218))
- AT3G15070 (RING/U-box superfamily protein)
- AT4G18570 (Tetratricopeptide repeat (TPR)-like superfamily protein)
- AT5G19730 (Pectin lyase-like superfamily protein)
- AT5G22720 (F-box/FBD/LRR protein)
- CVP2 (DNAse I-like superfamily protein)
- CYP71 (cyclophilin71)
- DOT1 (Glycine-rich protein family)
- DOT2 (SART-1 family)
- DOT3 (Phototropic-responsive NPH3 family protein)
- DOT4 (Pentatricopeptide repeat (PPR) superfamily protein)
- DOT5 (C2H2-like zinc finger protein)
- DPA4 (AP2/B3-like transcriptional factor family protein)
- DWF4 (Cytochrome P450 superfamily protein)
- IAA20 (indole-3-acetic acid inducible 20)
- LAX2 (uncharacterized protein)
- LBD37 (LOB domain-containing protein 37)
- LCR (Galactose oxidase/kelch repeat superfamily protein)
- NUC-L1 (nucleolin like 1)
- OPS (LOW protein: UPF0503-like protein, putative (DUF740))
- PIN1 (Auxin efflux carrier family protein)
- PLDALPHA1 (phospholipase D alpha 1)
- SPL10 (squamosa promoter binding protein-like 10)
- TAA1 (uncharacterized protein)
- TAR1 (tryptophan aminotransferase related 1)
- TAR2 (tryptophan aminotransferase related 2)
- TRO (TRAUCO)
- ZPR1 (binding protein)
- ZPR3 (binding protein)

GO term: leaf morphogenesis
The process in which the anatomical structures of the leaf are generated and organized.
Identifier: GO:0009965
Parent terms: is a plant organ morphogenesis; part of shoot system morphogenesis; part of leaf development
Child terms with annotated genes: leaf formation (2); leaf shaping (8); cotyledon morphogenesis (25); simple leaf morphogenesis (5)
